# abnormal cerebellum posterior vermis morphology

Organism: Mus musculus (genes given as human orthologs)
Source: Harmonizome dataset MPO Gene-Phenotype Associations
Set type: phenotype
Association: gene-phenotype associations from phenotyping studies of knockout mice
Measurement: association by various assays depending on phenotype

any structural anomaly of the posterior portion of the narrow middle zone between the two hemispheres of the cerebellum that is located posterior to the primary fissure (Mammalian Phenotype Ontology, MP_0000869)

Genes (7):
- ARCN1 (archain 1 coat protein complex I subunit delta)
- EN1 (engrailed homeobox 1)
- EN2 (engrailed homeobox 2)
- GABRB3 (gamma-aminobutyric acid type A receptor subunit beta3)
- LMX1A (LIM homeobox transcription factor 1 alpha)
- MSX2 (msh homeobox 2)
- NPC1 (NPC intracellular cholesterol transporter 1)

Link: http://www.informatics.jax.org/searches/Phat.cgi?id=MP:0000869
